Pathway: Sealing of the nuclear envelope (NE) by ESCRT-III
Species: Rattus norvegicus
Database: Reactome, Enrichment Map gene sets
Identifier: R-RNO-9668328.1
Note: members projected from human orthologs

Genes (25):
Cc2d1b, Chmp2a, Chmp2b, Chmp3, Chmp4b, Chmp4c, Chmp6, Chmp7, Ist1, Spast, Tuba1a, Tuba1b, Tuba1c, Tuba3b, Tuba4a, Tuba8, Tubal3, Tubb1, Tubb2a, Tubb2b, Tubb3, Tubb4a, Tubb4b, Tubb6, Vps4a
